# RBAK (RB associated KRAB zinc finger) (part 2 of 3)

Organism: Homo sapiens
Source: GTRD 20.06
Method: at least one ChIP-seq meta-cluster of the factor in the promoter, -1000 to +100 bp from the transcription start site

Bound genes, continued:
ENSG00000254966, ENSG00000255073, ENSG00000255104, ENSG00000255121, ENSG00000255234, ENSG00000255267, ENSG00000255432, ENSG00000255439, ENSG00000255508, ENSG00000255530, ENSG00000255552, ENSG00000255807, ENSG00000255973, ENSG00000256128, ENSG00000256134, ENSG00000256171, ENSG00000256221, ENSG00000256276, ENSG00000256377, ENSG00000256407, ENSG00000256424, ENSG00000256566, ENSG00000256646, ENSG00000256825, ENSG00000256861,
ENSG00000256917, ENSG00000256943, ENSG00000257052, ENSG00000257060, ENSG00000257155, ENSG00000257221, ENSG00000257252, ENSG00000257384, ENSG00000257389, ENSG00000257390, ENSG00000257433, ENSG00000257507, ENSG00000257539, ENSG00000257570, ENSG00000257878, ENSG00000257905, ENSG00000258010, ENSG00000258012, ENSG00000258017, ENSG00000258072, ENSG00000258077, ENSG00000258539, ENSG00000258679, ENSG00000258790, ENSG00000258856,
ENSG00000258924, ENSG00000259053, ENSG00000259099, ENSG00000259215, ENSG00000259339, ENSG00000259467, ENSG00000259595, ENSG00000259676, ENSG00000259781, ENSG00000259788, ENSG00000259826, ENSG00000259827, ENSG00000259832, ENSG00000259848, ENSG00000259943, ENSG00000260031, ENSG00000260082, ENSG00000260101, ENSG00000260103, ENSG00000260109, ENSG00000260233, ENSG00000260274, ENSG00000260285, ENSG00000260342, ENSG00000260352,
ENSG00000260357, ENSG00000260403, ENSG00000260469, ENSG00000260545, ENSG00000260572, ENSG00000260657, ENSG00000260669, ENSG00000260729, ENSG00000260806, ENSG00000260828, ENSG00000260976, ENSG00000260990, ENSG00000261047, ENSG00000261056, ENSG00000261071, ENSG00000261147, ENSG00000261226, ENSG00000261299, ENSG00000261348, ENSG00000261356, ENSG00000261369, ENSG00000261423, ENSG00000261485, ENSG00000261588, ENSG00000261604,
ENSG00000261782, ENSG00000262067, ENSG00000262099, ENSG00000262294, ENSG00000262304, ENSG00000262408, ENSG00000262587, ENSG00000262660, ENSG00000262777, ENSG00000262879, ENSG00000262961, ENSG00000263020, ENSG00000263063, ENSG00000263307, ENSG00000263312, ENSG00000263809, ENSG00000263884, ENSG00000263963, ENSG00000264289, ENSG00000264458, ENSG00000264527, ENSG00000264538, ENSG00000264589, ENSG00000264920, ENSG00000264943,
ENSG00000265460, ENSG00000265853, ENSG00000266013, ENSG00000266155, ENSG00000266217, ENSG00000266302, ENSG00000266448, ENSG00000266527, ENSG00000266904, ENSG00000266933, ENSG00000266953, ENSG00000267022, ENSG00000267120, ENSG00000267144, ENSG00000267173, ENSG00000267188, ENSG00000267191, ENSG00000267261, ENSG00000267321, ENSG00000267340, ENSG00000267360, ENSG00000267396, ENSG00000267422, ENSG00000267519, ENSG00000267552,
ENSG00000267599, ENSG00000267623, ENSG00000267630, ENSG00000267640, ENSG00000267642, ENSG00000267676, ENSG00000267717, ENSG00000267725, ENSG00000267750, ENSG00000267767, ENSG00000267800, ENSG00000268083, ENSG00000268107, ENSG00000268133, ENSG00000268163, ENSG00000268266, ENSG00000268279, ENSG00000268336, ENSG00000268361, ENSG00000268564, ENSG00000268750, ENSG00000268858, ENSG00000268997, ENSG00000269026, ENSG00000269307,
ENSG00000269388, ENSG00000269476, ENSG00000269516, ENSG00000269519, ENSG00000269533, ENSG00000269546, ENSG00000269547, ENSG00000269711, ENSG00000269749, ENSG00000269859, ENSG00000269921, ENSG00000269954, ENSG00000270024, ENSG00000270149, ENSG00000270192, ENSG00000270273, ENSG00000270287, ENSG00000270308, ENSG00000270335, ENSG00000270495, ENSG00000270866, ENSG00000270876, ENSG00000270997, ENSG00000271040, ENSG00000271099,
ENSG00000271134, ENSG00000271157, ENSG00000271159, ENSG00000271192, ENSG00000271284, ENSG00000271437, ENSG00000271477, ENSG00000271490, ENSG00000271500, ENSG00000271538, ENSG00000271652, ENSG00000271741, ENSG00000271810, ENSG00000271849, ENSG00000271888, ENSG00000272146, ENSG00000272273, ENSG00000272617, ENSG00000272645, ENSG00000272647, ENSG00000272662, ENSG00000272679, ENSG00000272752, ENSG00000272888, ENSG00000272921,
ENSG00000272933, ENSG00000272994, ENSG00000273137, ENSG00000273154, ENSG00000273155, ENSG00000273217, ENSG00000273299, ENSG00000273484, ENSG00000273734, ENSG00000273812, ENSG00000274430, ENSG00000274664, ENSG00000274760, ENSG00000274985, ENSG00000275012, ENSG00000275198, ENSG00000275307, ENSG00000275386, ENSG00000275395, ENSG00000275645, ENSG00000275688, ENSG00000275919, ENSG00000275948, ENSG00000276089, ENSG00000276309,
ENSG00000276784, ENSG00000276965, ENSG00000277108, ENSG00000277142, ENSG00000277500, ENSG00000277602, ENSG00000277611, ENSG00000277830, ENSG00000277922, ENSG00000278180, ENSG00000278215, ENSG00000278708, ENSG00000278894, ENSG00000278915, ENSG00000278973, ENSG00000279093, ENSG00000279103, ENSG00000279113, ENSG00000279122, ENSG00000279204, ENSG00000279257, ENSG00000279259, ENSG00000279306, ENSG00000279329, ENSG00000279433,
ENSG00000279480, ENSG00000279507, ENSG00000279539, ENSG00000279584, ENSG00000279625, ENSG00000279637, ENSG00000279672, ENSG00000279689, ENSG00000279691, ENSG00000279753, ENSG00000279778, ENSG00000279809, ENSG00000279821, ENSG00000279858, ENSG00000279861, ENSG00000279865, ENSG00000279879, ENSG00000279901, ENSG00000279936, ENSG00000279981, ENSG00000279986, ENSG00000280046, ENSG00000280061, ENSG00000280097, ENSG00000280158,
ENSG00000280181, ENSG00000280222, ENSG00000280229, ENSG00000280231, ENSG00000280238, ENSG00000280277, ENSG00000280300, ENSG00000280312, ENSG00000280334, ENSG00000280373, ENSG00000280392, ENSG00000280406, ENSG00000280431, ENSG00000280440, ENSG00000280444, ENSG00000280537, ENSG00000280575, ENSG00000280603, ENSG00000280607, ENSG00000280683, ENSG00000280744, ENSG00000280987, ENSG00000281010, ENSG00000281501, ENSG00000281656,
ENSG00000281883, ENSG00000282413, ENSG00000282501, ENSG00000282827, ENSG00000282836, ENSG00000283189, ENSG00000283208, ENSG00000283234, ENSG00000283253, ENSG00000283328, ENSG00000283367, ENSG00000283411, ENSG00000283515, ENSG00000283549, ENSG00000283563, ENSG00000283580, ENSG00000283618, ENTPD1-AS1, ENTPD3-AS1, ENTPD4, ENTREP1, ENTREP3, ENY2, EOLA1, EOLA1-DT,
EOLA2, EOLA2-DT, EP400, EPB41L2, EPB41L4A-AS3, EPB42, EPC1, EPC1-AS1, EPC2, EPHB1, EPHB2, EPHB4, EPHX1, EPN2, ERAL1, ERBB3, ERC1, ERCC1, ERCC2, ERCC5, ERCC6, ERCC6L, ERCC8, ERFE, ERFL,
ERGIC1, ERI2, ERI3, ERICH5, ERICH6-AS1, ERLEC1, ERMAP, ERO1B, ERP44, ERRFI1, ERVFC1, ERVFRD-1, ERVH48-1, ERVK3-1, ESCO2, ESD, ESF1, ESPL1, ESR2, ESRP2, ESRRG, ESS2, ESYT1, ETFBKMT, ETFDH,
ETNK1, ETNK1-DT, ETNK2, ETV1, ETV4, EVI5, EVL, EWSAT1, EXO1, EXO5, EXOC2, EXOC3, EXOC4, EXOC5, EXOC6B, EXOC7, EXOC8, EXOSC1, EXOSC4, EXOSC5, EXOSC6, EXOSC8, EXTL2, EXTL3, EYA4,
EZH1, EZR, FAAH, FAAP24, FABP5P5, FADS2, FAF2, FAF2P1, FAM107B, FAM111B, FAM117A, FAM120A, FAM120AOS, FAM120C, FAM124A, FAM131A, FAM131C, FAM133B, FAM135B, FAM13C, FAM161B, FAM168A, FAM169BP, FAM171A1, FAM174A,
FAM174A-DT, FAM174C, FAM177B, FAM180A, FAM181A, FAM185A, FAM187A, FAM187B2P, FAM193A, FAM194C, FAM204A, FAM216A, FAM218A, FAM219A, FAM222A, FAM222A-AS1, FAM222B, FAM229B, FAM234B, FAM241A, FAM3B, FAM53B, FAM81A, FAM89A, FAN1,
FANCA, FANCB, FANCD2, FANCD2OS, FANCG, FANCI, FANCM, FANK1, FARP1, FARP2, FARSA, FASN, FASTK, FASTKD1, FASTKD2, FASTKD4, FBF1, FBH1, FBLL1, FBLN1, FBLN5, FBN2, FBXL14, FBXL15, FBXL16,
FBXL18, FBXL19, FBXL19-AS1, FBXL9P, FBXO15, FBXO16, FBXO17, FBXO22, FBXO27, FBXO31, FBXO38, FBXO42, FBXO46, FBXO48, FBXO6, FBXO9, FBXW11, FBXW7, FCMR, FCN1, FCRL5, FCRLB, FCSK, FDPS, FEM1A,
FEM1B, FEN1, FENDRR, FER1L4, FER1L6-AS1, FERMT2, FEZF1-AS1, FFAR3, FGD1, FGD2, FGD3, FGD4, FGD6, FGF12-AS1, FGF13-AS1, FGF14-IT1, FGFR1, FGL1, FHAD1, FHIP2B, FHIT, FIGN, FIRRM, FIS1, FITM2,
FIZ1, FKBP10, FKBP11, FKBP15, FKBP1A, FKBP3, FKBP4, FKBP8, FLAD1, FLG-AS1, FLII, FLJ33534, FLJ40288, FLJ46284, FLNC-AS1, FLOT1, FLT4, FLVCR1, FLVCR1-DT, FLYWCH1, FMC1, FMC1-LUC7L2, FMNL1, FMNL2, FMNL3,
FMO5, FMO9P, FMR1NB, FN3KRP, FNBP1L, FNDC5, FNIP1, FNTA, FNTB, FOCAD-AS1, FOXA3, FOXD3, FOXD3-AS1, FOXF2-DT, FOXK2, FOXM1, FOXO1, FOXO4, FOXP1, FOXQ1, FOXRED2, FOXS1, FP565171.1, FPGS, FRA10AC1,
FREM1, FRG1HP, FRMD4B, FRYL, FSCN1, FSD1, FTCD, FTH1P29, FTO, FTSJ1, FTX, FUBP3, FUCA1, FUCA2, FUNDC1, FURIN, FUS, FUZ, FXR1, FXYD2, FXYD3, FXYD5, FYCO1, FYTTD1, FZD3,
FZR1, G3BP1, G6PC3, GAB1, GAB3, GABARAPL1, GABPA, GABPB1, GABPB2, GABRE, GAK, GALK2, GALM, GALNT15, GALNT2, GALNT5, GALNT9, GALNTL5, GANC, GAPDHS, GAPVD1, GARIN5A, GARNL3, GARRE1, GART,
GAS5, GAS6, GAS7, GAST, GATAD2A, GATB, GATC, GATD1, GATM, GBA1, GBF1, GBP2, GCAT, GCC1, GCC2, GCGR, GCN1, GCSHP2, GDAP1, GDE1, GDF9, GDI2, GEMIN4, GEMIN5, GEMIN6,
GEMIN8, GET1, GFAP, GFER, GFI1B, GFOD1, GGA3, GGACT, GGCX, GGH, GGPS1, GGT1, GHET1, GHR, GID4, GID8, GIHCG, GIMD1, GINS3, GINS4, GIPR, GIT1, GIT2, GJB1, GLA,
GLB1, GLCE, GLIS1, GLIS2, GLIS3, GLO1, GLOD4, GLP2R, GLRX5, GLS2, GLT8D1, GLT8D2, GLYATL1, GLYR1, GMDS-DT, GMEB1, GMEB2, GMNN, GMPPA, GMPR2, GNA15, GNAI2, GNAI3, GNAL, GNAO1,
GNAS, GNB1, GNB1L, GNB5, GNG2, GNG3, GNL1, GNL3, GNLY, GNPAT, GNPTG, GNS, GOLM1, GON4L, GOPC, GORASP2, GOSR1, GOT1, GOT2, GPALPP1, GPANK1, GPAT4, GPATCH11, GPBP1L1, GPC5,
GPD1, GPD1L, GPD2, GPER1, GPI, GPKOW, GPM6A, GPN3, GPR101, GPR108, GPR137C, GPR15LG, GPR162, GPR78, GPRASP2, GPRC5B, GPRC5C, GPS2, GPSM3, GPT2, GPX4, GRAMD2A, GRAMD2B, GRAMD4, GRIA2,
GRID2, GRIN2A, GRIP1, GRIPAP1, GRK1, GRK4, GRK5, GRK6, GRM1, GRM6, GRM7-AS3, GRWD1, GSDMB, GSG1L2, GSK3A, GSPT1, GSTA4, GSTCD, GSTM4, GSTO1, GSTZ1, GTF2A1, GTF2A1-AS1, GTF2B, GTF2E1,
GTF2E2, GTF2H3, GTF2H4, GTF2I, GTF2IP12, GTF2IP4, GTF2IRD1, GTF3C2, GTF3C2-AS2, GTF3C3, GTF3C4, GTPBP2, GTPBP3, GTPBP8, GTSE1, GTSE1-DT, GUCD1, GUF1, GUK1, GUSBP11, GUSBP5, GVQW3, GXYLT1, GYG2, GYS1,
H1-9P, H2AC12, H2BC12, H2BC26, H3-3B, H3C9P, H3P18, H4C1, H4C16, H4P1, HACD2, HACE1, HACL1, HACL2, HAGH, HAL, HAMP, HAP1, HAPSTR1, HARS1, HARS2, HAUS1, HAUS3, HAUS5, HAUS6,
HAUS7, HBEGF, HBP1, HBS1L, HCFC1R1, HCFC2, HCG27, HCN3, HDAC2, HDAC4, HDAC4-AS1, HDAC5, HDAC6, HDAC7, HDAC8, HDGF, HDHD3, HDHD5, HDHD5-AS1, HDIP1, HDLBP, HEATR1, HEATR5B, HECTD1, HECTD2,
HECTD3, HECTD4, HELZ, HEMK2, HEPH, HERC3, HERC5, HERPUD1, HES4, HEXA, HEXA-AS1, HEXD, HEXIM1, HEXIM2, HEY2-AS1, HGH1, HGS, HID1, HIGD2A, HIKESHI, HIP1R, HIPK1, HIPK1-AS1, HIRIP3, HLA-DRB6,
HLCS, HMBOX1, HMBS, HMG20A, HMGA2, HMGB1, HMGB2, HMGB3P22, HMGCL, HMGCR, HMGCS1P1, HMGCS2, HMGXB3, HMOX2, HNRNPA0, HNRNPA1, HNRNPA3P7, HNRNPAB, HNRNPH1, HNRNPH2, HNRNPH3, HNRNPL, HNRNPR, HNRNPU, HOGA1,
HOMER1, HOMER2, HOOK2, HOXA13, HOXA2, HOXB-AS1, HOXB-AS3, HOXB2, HOXB3, HP, HP1BP3, HPCAL1, HPN, HSBP1, HSCB, HSD11B1-AS1, HSD11B1L, HSD17B4, HSD17B6, HSF2BP, HSH2D, HSP90AB1, HSP90B1, HSPA13, HSPA14,
HSPA4, HSPA5-DT, HSPA5P1, HSPB6, HSPB9, HSPBAP1, HSPD1, HSPE1, HSPE1-MOB4, HSPE1P22, HSPG2, HSPH1, HTR5A, HTR7P1, HTRA2, HTT, HYAL1, HYAL3, HYCC2, HYI, HYI-AS1, HYOU1, IBA57, ICA1L, ICAM4,
ICE1, ID2, ID4, IDE, IDH3G, IDI1, IFI16, IFI27L2, IFNAR1, IFRD1, IFRD2, IFT122, IFT140, IFT20, IFT22, IFT52, IFT54, IFT70A, IFT70B, IFT80, IFT81, IFT88, IFTAP, IGF2BP2, IGF2R,
IGFALS, IGFLR1, IGFN1, IGHD4-11, IGHMBP2, IGHV1-46, IGHV1-58, IGHV3-30-2, IGHV3-35, IGHV3-73, IGHVII-30-1, IGHVII-51-2, IGHVII-62-1, IGHVIII-82, IGLV1-44, IGSF9, IGSF9B, IK, IKBKG, IKZF4, IL10, IL15RA, IL16, IL17A, IL17B,
IL1R1-AS1, IL1RN, IL20, IL20RB, IL21R, IL23A, IL27RA, IL3, IL4I1, IL5, IL5RA, ILF3, ILF3-DT, ILK, ILKAP, IMMT, IMP3, IMP4, IMPDH2, INAVA, INCENP, INF2, ING1, ING3, ING4,
ING5, INGX, INIP, INKA2, INO80E, INPP5B, INPP5D, INPP5F, INPP5K, INSIG2, INTS11, INTS12, INTS14, INTS2, INTS3, INTS4, INTS6, INTS6L, INTS6L-AS1, INTS7, INTS9, INVS, IP6K1, IPO11, IPO13,
IPO5, IPO7, IPO9-AS1, IPPK, IQCF3, IQCH, IQCH-AS1, IQGAP2, IQGAP3, IRAG1, IRAK1BP1, IRF2BP1, IRF3, IRGQ, IRX5, ISCA1, ISG15, ISG20L2, ITCH, ITFG1, ITFG2-AS1, ITGA11, ITGA2B, ITGA3, ITGA6,
ITGA7, ITGA9-AS1, ITGAE, ITGAX, ITGB2, ITGB2-AS1, ITGB3BP, ITLN2, ITM2C, ITPK1, ITPKB, ITPR1, ITPR1-DT, ITSN1, IVD, IWS1, IZUMO1, JADE2, JAML, JARID2, JCAD, JCHAIN, JKAMP, JMJD8, JOSD1,
JOSD2, JPH2, JPH4, JPX, JSRP1, JTB, JTB-DT, JUN, JUND, KANSL1, KAT2A, KAT7, KAT8, KATNAL1, KATNB1, KATNBL1, KATNIP, KBTBD6, KBTBD6-DT, KBTBD7, KBTBD8, KCNAB1, KCNAB2, KCNB1, KCNC3,
KCNE1, KCNIP2, KCNIP2-AS1, KCNIP4, KCNJ10, KCNJ11, KCNJ12, KCNK1, KCNK9, KCNMB4, KCNN3, KCNN4, KCNQ2, KCTD10, KCTD15, KCTD2, KCTD20, KCTD21, KCTD5, KDM1A, KDM2A, KDM2B, KDM4D, KDM5A, KDM5C,
KDM8, KDSR-DT, KEAP1, KHDC4, KHSRP, KIAA0319, KIAA0319L, KIAA0753, KIAA1143, KIAA1191, KIAA1328, KIAA1586, KIAA1671, KIAA1958, KIAA2012, KIF11, KIF13B, KIF15, KIF16B, KIF17, KIF18A, KIF18B, KIF1B, KIF20A, KIF20B,
KIF2C, KIF3C, KIF4A, KIF5B, KIF5C, KIF6, KIFC3, KIRREL1, KIRREL2, KIZ, KLC1, KLC2, KLHDC1, KLHDC3, KLHDC4, KLHL11, KLHL17, KLHL20, KLHL21, KLHL24, KLHL28, KLHL3, KLHL42, KLHL8, KLK2,
KLKP1, KLRG1, KMT2B, KMT2D, KMT2E, KNDC1, KNL1, KNTC1, KPNA1, KPNA3, KPNA4P1, KPNB1, KPNB1-DT, KPRP, KRABD4, KREMEN1, KRR1, KRT18P22, KRT32, KRT36, KRT7, KRT8, KRTAP10-9, KRTAP12-3, KRTAP19-2,
KRTAP19-4, KRTAP2-5P, KRTAP29-1, KRTAP6-3, KRTAP9-10P, KRTCAP2, KSR1, KYAT1, KYAT3, L3HYPDH, L3MBTL1, L3MBTL2, LACC1, LACTB2, LACTBL1, LAIR1, LAMA4, LAMB2, LAMB4, LAMC1, LAMP1, LAMTOR2, LAMTOR5, LAMTOR5-AS1, LANCL2,
LARGE-AS1, LARGE1, LARP1, LARP4, LARS1, LAS1L, LASP1, LATS1, LBHD2, LBP, LBR, LBX1-AS1, LCA5L, LCDR, LCMT1, LCMT1-AS1, LCMT1-AS2, LCNL1, LCORL, LDAH, LDHA, LDLRAD4-AS3, LEF1, LEFTY3P, LEKR1,
LEMD2, LENG8, LENG8-AS1, LETM1, LETM1P1, LGALS3BP, LGALS4, LGALS8, LGALS9, LGMN, LGR5, LGR6, LHPP, LIG1, LIMK2P1, LIMS2, LIN37, LIN7B, LIN9, LINC-ROR, LINC00240, LINC00294, LINC00304, LINC00328-2P, LINC00339,
LINC00466, LINC00479, LINC00552, LINC00567, LINC00612, LINC00629, LINC00632, LINC00652, LINC00662, LINC00665, LINC00671, LINC00839, LINC00863, LINC00869, LINC00881, LINC00904, LINC00906, LINC00941, LINC00943, LINC01010, LINC01020, LINC01043, LINC01072, LINC01087, LINC01107,
LINC01109, LINC01144, LINC01168, LINC01260, LINC01275, LINC01397, LINC01398, LINC01431, LINC01433, LINC01485, LINC01502, LINC01518, LINC01523, LINC01526, LINC01535, LINC01564, LINC01567, LINC01574, LINC01605, LINC01609, LINC01671, LINC01704, LINC01745, LINC01762, LINC01767,
LINC01770, LINC01815, LINC01833, LINC01837, LINC01990, LINC02107, LINC02142, LINC02172, LINC02213, LINC02219, LINC02230, LINC02251, LINC02268, LINC02288, LINC02304, LINC02366, LINC02371, LINC02372, LINC02393, LINC02418, LINC02453, LINC02521, LINC02525, LINC02593, LINC02609,
LINC02642, LINC02709, LINC02716, LINC02729, LINC02774, LINC02784, LINC02824, LINC02848, LINC02863, LINC02872, LINC02944, LINC02955, LINC02982, LINC02987, LINC03002, LINC03009, LINC03048, LINGO1, LINGO1-AS1, LIPT1, LIX1L-AS1, LKAAEAR1, LLGL1, LLPH, LLPH-DT,
LMAN1L, LMAN2, LMAN2L, LMBR1L, LMBRD2, LMF1, LMF1-AS1, LMNA, LMNB2, LMNTD1, LMOD2, LMTK3, LNCOC1, LNP1, LNPEP, LNPK, LOC100128052, LOC100128093, LOC100128770, LOC100288683, LOC100288763, LOC100418888, LOC100419293, LOC100419851, LOC100420127,
LOC100420324, LOC100420683, LOC100420839, LOC100420930, LOC100421116, LOC100505942, LOC100652758, LOC100996660, LOC101060119, LOC101926907, LOC101927143, LOC101927793, LOC101928014, LOC101928401, LOC101928532, LOC101929460, LOC101929566, LOC101929609, LOC101929698, LOC102723834, LOC105274304, LOC105369885, LOC105370061, LOC105370103, LOC105370489,
LOC105371735, LOC105372244, LOC105372435, LOC105372480, LOC105372710, LOC105373223, LOC105373496, LOC105374971, LOC105378209, LOC107984948, LOC112268431, LOC122526780, LOC124900188, LOC124900220, LOC124900275, LOC124900375, LOC124900376, LOC124900399, LOC124900442, LOC124900637, LOC124901355, LOC124901405, LOC124902013, LOC124902280, LOC124902324,
LOC124902571, LOC124902923, LOC124903098, LOC124903931, LOC124904613, LOC124904642, LOC124904701, LOC124904710, LOC124904863, LOC124904965, LOC124905013, LOC124906146, LOC127814295, LOC284788, LOC392787, LOC401913, LOC403312, LOC441179, LOC646665, LONP1, LOXL1-AS1, LOXL2, LPCAT4, LPIN3, LPXN,
LRCH1, LRCH3, LRFN1, LRFN4, LRGUK, LRIG1, LRIG3, LRMDA, LRP10, LRP2, LRP3, LRP5, LRP8, LRPAP1, LRPPRC, LRRC27, LRRC37A11P, LRRC37A5P, LRRC37B, LRRC45, LRRC46, LRRC47, LRRC49, LRRC51, LRRC59,
LRRC71, LRRC8B, LRRC8C, LRRFIP1, LRRFIP2P1, LRSAM1, LRWD1, LSM10, LSM14A, LSM6, LSR, LTA4H, LTAP1, LTBP3, LTBP4, LTO1, LUC7L, LUC7L3, LUZP1, LYN, LYPD1, LYPD3, LYPD5, LYPLA2, LYRM2,
LYSMD1, LYST, LZTR1, LZTS2, LZTS3, M6PR, MACROD1, MACROH2A1, MAD1L1, MAD2L1BP, MADCAM1, MADD, MAEA, MAF1, MAGEC3, MAGEE2, MAGI2, MAGI2-AS3, MAGI3, MAGOH, MAGOH-DT, MAGOHB, MAGT1, MALAT1, MALSU1,
MAMSTR, MAN1B1, MAN1B1-DT, MAN2A1, MAN2A2, MAN2C1, MANBAL, MANSC1, MAP1B, MAP1LC3B, MAP2K4P1, MAP2K5, MAP2K5-DT, MAP2K6, MAP3K10, MAP3K12, MAP3K4, MAP3K4-AS1, MAP3K5, MAP3K6, MAP3K7CL, MAP4K1, MAP4K1-AS1, MAP4K2, MAP7D2,
MAP9, MAPDA, MAPK10, MAPK14, MAPK7, MAPK9, MAPKAPK5, MAPKBP1, MAPT, MAPT-IT1, MARCHF5, MARCHF6, MARCHF6-DT, MARCKS, MARF1, MARK1, MARK3, MARS1, MARS2, MARVELD1, MAST1, MAST2, MAST4, MASTL, MAT2A,
MATCAP2, MATR3, MAU2, MAX, MAZ, MBD4, MBD5, MBD6, MBNL1, MBNL2, MBTPS2, MCAT, MCEMP1, MCF2L, MCM3, MCM3AP, MCM4, MCM7, MCMBP, MCRIP1, MCRIP2, MCRS1, MCTS1, MDC1, MDH1,
MDM2, MDN1, MDP1, ME2, ME3, MEA1, MEAK7, MECP2, MECR, MED1, MED11, MED13L, MED14, MED15, MED15P9, MED16, MED22, MED24, MED25, MED26, MED27, MED29, MED31, MED9, MEF2C,
MEGF6, MEI1, MEMO1, MEN1, MEPCE, MET, METAP1D, METAP2, Metazoa_SRP, METRNL, METTL15, METTL18, METTL22, METTL25, METTL26, METTL8, MEX3A, MFAP1, MFF, MFF-DT, MFHAS1, MFN2, MFSD1, MFSD11, MFSD6,
MFSD6L, MGA, MGAM, MGAT1, MGAT4A, MGLL, MGME1, MGRN1, MIA, MIAT, MIB2, MICAL3, MICALL2, MICOS13, MICU1, MICU3, MIDEAS, MIEF1, MIIP, MIMS1, MINDY1, MIR1193, MIR1197, MIR1231, MIR1253,
MIR1282, MIR137HG, MIR151B, MIR17HG, MIR181B2, MIR191, MIR1911, MIR199B, MIR2117HG, MIR22HG, MIR3143, MIR3154, MIR3158-1, MIR3160-2, MIR3164, MIR3170, MIR3188, MIR323A, MIR33A, MIR342, MIR345, MIR34AHG, MIR3659, MIR3667HG, MIR3677,
MIR3912, MIR3913-1, MIR4277, MIR4281, MIR4311, MIR4323, MIR4502, MIR4519, MIR4521, MIR4527, MIR4643, MIR4697HG, MIR4727, MIR4762, MIR495, MIR499A, MIR499B, MIR5087, MIR5091, MIR518C, MIR5191, MIR5194, MIR5195, MIR539, MIR548AL,
MIR548AU, MIR5589, MIR5692A2, MIR5787, MIR591, MIR6079, MIR608, MIR623, MIR638, MIR6499, MIR6726, MIR6735, MIR6740, MIR6799, MIR6853, MIR6876, MIR6894, MIR758, MIR762, MIR762HG, MIR7850, MIR889, MIR924HG, MIR933, MIR938,
MIS12, MIS18A, MITD1, MITF, MKKS, MKRN7P, MLF1, MLF1-DT, MLF2, MLLT3, MLPH, MLST8, MMACHC, MMP2, MMUT, MNMIP1, MOCS1, MOG, MOK, MON1A, MON2, MORF4L1, MORF4L2, MORN1, MORN4,
MOSPD1, MOSPD2, MOV10, MOV10L1, MOXD2P, MPDU1, MPDU1-AS1, MPHOSPH9, MPI, MPP1, MPP2, MPP3, MPV17, MPV17L2P1, MR1, MRAP-AS1, MRM3, MRNIP, MROH1, MROH7, MRPL10, MRPL11, MRPL12, MRPL13, MRPL18,
MRPL19, MRPL20, MRPL20-AS1, MRPL21, MRPL22, MRPL24, MRPL30, MRPL32, MRPL33, MRPL34, MRPL37, MRPL39, MRPL42, MRPL44, MRPL45, MRPL46, MRPL48, MRPL50, MRPL54, MRPL55, MRPL57, MRPS11, MRPS12, MRPS14, MRPS16,
MRPS17, MRPS22, MRPS23, MRPS25, MRPS26, MRPS27, MRPS31, MRPS31P5, MRS2, MRTFB, MRTO4, MS4A15, MS4A18, MSI2, MSL3, MSL3P1, MSRB3, MST1R, MT-ATP6, MT-ATP8, MT-CO1, MT-ND1, MT-ND3, MT-ND4, MT-ND4L,
MT-ND5, MT-ND6, MT-RNR1, MT-RNR2, MT-TA, MT-TC, MT-TE, MT-TF, MT-TG, MT-TH, MT-TK, MT-TL1, MT-TL2, MT-TN, MT-TP, MT-TQ, MT-TR, MT-TS1, MT-TS2, MT-TT, MT-TV, MT-TW, MT-TY, MT1X, MTA1,
MTBP, MTCH2P3, MTCO1P31, MTCO2P25, MTCO3P12, MTCP1, MTERF2, MTERF4, MTF2, MTFMT, MTFR1L, MTG2, MTHFD2L, MTHFR, MTM1, MTMR11, MTMR2, MTMR8, MTND5P10, MTND5P11, MTND6P14, MTOR, MTPN, MTR, MTREX,
MTRF1, MTRFR, MTRR, MTTP, MTUS1, MTX3, MUC1, MUC6, MUTYH, MVB12A, MVK, MX2, MXI1, MXRA8, MYBL1, MYCBP2, MYCBP2-AS1, MYCBPAP, MYCL-AS1, MYH3, MYH9, MYL12A, MYL6B, MYLK2, MYO15A,
MYO15B, MYO18B, MYO1D, MYO1E, MYO5A, MYO5B, MYO6, MYO9A, MYO9B, MYOCD, MYOF, MYORG, MYOT, MYRF, MZF1, N4BP2L2, NAA35, NAA38, NAA80, NAB2, NABP2, NACA2, NADK, NADK2-AS1, NADSYN1,
NAGK, NAGPA-AS1, NALT1, NAP1L1, NAPB, NAPEPLD, NARF, NARS1, NASP, NAT1, NAT10, NAT14, NAT9, NAXD, NBEA, NBPF1, NBR1, NCAM1, NCAM1-AS2, NCBP1, NCDN, NCKAP1L, NCLN, NCOA3, NCOA7,
NCOR2, NCR3, NCSTN, NDC1, NDE1, NDFIP1, NDRG4, NDST1, NDST2, NDUFA12, NDUFA2, NDUFA3, NDUFA7, NDUFA9, NDUFAB1, NDUFAF3, NDUFAF5, NDUFB10, NDUFB2, NDUFB2-AS1, NDUFB3, NDUFB6, NDUFB9, NDUFC2, NDUFC2-KCTD14,
NDUFS5, NDUFV1, NDUFV1-DT, NDUFV3, NEB, NECAP1, NECTIN2, NECTIN4, NEDD4L, NEDD8, NEDD8-MDP1, NEDD9, NEFM, NEIL1, NEK11, NEK2, NEK2-DT, NEK7, NEK8, NELFA, NELFCD, NELFE, NEMF, NEMP1, NENFP3,
NEPRO-AS1, NES, NET1, NEURL1, NEUROG2-AS1, NFAT5, NFATC2, NFATC2IP, NFATC3, NFE2L1, NFE2L1-DT, NFE2L2, NFE2L3, NFIC, NFIX, NFKB2, NFKBIA, NFKBIB, NFXL1, NGEF, NGFR, NHEJ1, NHERF2, NHLRC4, NHP2,
NIBAN3, NICN1, NIM1K, NIN, NINL, NIPSNAP2, NIT2, NKAIN4, NKIRAS1, NLN, NLRC5, NLRP1, NLRP7, NME1, NME1-NME2, NME2, NME3, NMRAL1, NMRAL2P, NMT1, NMT2, NOA1, NOC2L, NOC4L, NOD2,
NOL11, NOL4, NOL6, NOL7, NOL8, NOLC1, NOM1, NOP14, NOP16, NOP2, NOP56, NOP58, NOS3, NOSIP, NOTCH4, NOXO1, NPAS2, NPAT, NPHP4, NPHS1, NPIPB2, NPL, NPLOC4, NPM1, NPM1P39,
NPM2, NPM3, NPPC, NPRL2, NPTN, NR1D1, NR2C2, NR2F2-AS1, NR3C1, NR4A1AS, NR4A3, NR6A1, NRAV, NRBF2, NRCAM, NRDC, NRDE2, NRG4, NRN1, NRP1, NRP2, NRSN1, NRSN2, NRSN2-AS1, NRXN2,
NRXN3, NSD1, NSD3, NSDHL, NSFL1C, NSL1, NSMCE1, NSMCE1-DT, NT5C2, NT5C3A, NT5E, NTAN1, NTHL1, NTPCR, NTRK1, NTRK2, NTRK3, NUAK1, NUB1, NUBP1, NUBPL, NUCB1, NUCB1-AS1, NUDC, NUDCD1
